Organism: Homo sapiens
Source: Human Protein Atlas

Genes (43):
- RPL21 (ribosomal protein L21)
- DNA2 (DNA replication helicase/nuclease 2)
- RECQL4 (RecQ like helicase 4)
- WNT10A (Wnt family member 10A)
- ANAPC1 (anaphase promoting complex subunit 1)
- CRIPT (CXXC repeat containing interactor of PDZ3 domain)
- KRT85 (keratin 85)
- EDNRA (endothelin receptor type A)
- CDH3 (cadherin 3)
- ZPR1 (ZPR1 zinc finger)
- DSC3 (desmocollin 3)
- SMARCB1 (SWI/SNF related BAF chromatin remodeling complex subunit B1)
- APCDD1 (APC down-regulated 1)
- KRT71 (keratin 71)
- ODC1 (ornithine decarboxylase 1)
- LIPH (lipase H)
- AHSG (alpha 2-HS glycoprotein)
- DSG4 (desmoglein 4)
- EPS8L3 (EPS8 signaling adaptor L3)
- LPAR6 (lysophosphatidic acid receptor 6)
- DSG1 (desmoglein 1)
- DCAF17 (DDB1 and CUL4 associated factor 17)
- KRT25 (keratin 25)
- HR (HR lysine demethylase and nuclear receptor corepressor)
- SPINK5 (serine peptidase inhibitor Kazal type 5)
- FOXN1 (forkhead box N1)
- RBM28 (RNA binding motif protein 28)
- LSS (lanosterol synthase)
- POC1A (POC1 centriolar protein A)
- SASH1 (SAM and SH3 domain containing 1)
- ST14 (ST14 transmembrane serine protease matriptase)
- SNRPE (small nuclear ribonucleoprotein polypeptide E)
- DPH1 (diphthamide biosynthesis 1)
- DPH2 (diphthamide biosynthesis 2)
- GJA1 (gap junction protein alpha 1)
- ANTXR1 (ANTXR cell adhesion molecule 1)
- SMARCA2 (SWI/SNF related BAF chromatin remodeling complex subunit ATPase 2)
- C3orf52 (chromosome 3 open reading frame 52)
- KRT74 (keratin 74)
- ARHGAP36 (Rho GTPase activating protein 36)
- SOX18 (SRY-box transcription factor 18)
- PHF6 (PHD finger protein 6)
- HRURF (HR upstream open reading frame)

Gene class: Hypotrichosis
